# CHRNB2

Organism: Homo sapiens
Source: Harmonizome dataset Pathway Commons Protein-Protein Interactions
Set type: interacting protein
Association: protein-protein associations from low-throughput or high-throughput protein-protein interaction data
Measurement: association by data aggregation

cholinergic receptor, nicotinic, beta 2 (neuronal). Neuronal acetylcholine receptors are homo- or heteropentameric complexes composed of homologous alpha and beta subunits. They belong to a superfamily of ligand-gated ion channels which allow the flow of sodium and potassium across the plasma membrane in response to ligands such as acetylcholine and nicotine. This gene encodes one of several beta subunits. Mutations in this gene are associated with autosomal dominant nocturnal frontal lobe epilepsy. [provided by RefSeq, Jul 2008] (NCBI Entrez Gene Database, 1141)

Genes (5):
CHRNA2, CHRNA4, CRELD2, HNF4A, VSNL1

Link: http://www.ncbi.nlm.nih.gov/gene/1141
